Set: Language Development Disorders
Species: Homo sapiens
Database: Harmonizome dataset CTD Gene-Disease Associations
Link: http://ctdbase.org/detail.go?type=disease&acc=MESH:D007805
Set type: disease
Association: gene-disease associations by manual literature curation
Measurement: association by literature curation

Genes (75):
- ERF (ETS2 repressor factor)
- NRXN1 (neurexin 1)
- GRIN2A (glutamate ionotropic receptor NMDA type subunit 2A)
- DPYD (dihydropyrimidine dehydrogenase)
- CNTNAP2 (contactin associated protein 2)
- PTEN (phosphatase and tensin homolog)
- KCNA2 (potassium voltage-gated channel subfamily A member 2)
- SETBP1 (SET binding protein 1)
- SHANK3 (SH3 and multiple ankyrin repeat domains 3)
- MBP (myelin basic protein)
- TUBA4A (tubulin alpha 4a)
- EDNRB (endothelin receptor type B)
- UBE2I (ubiquitin conjugating enzyme E2 I)
- PER1 (period circadian regulator 1)
- DUSP1 (dual specificity phosphatase 1)
- IGFBP2 (insulin like growth factor binding protein 2)
- NTRK2 (neurotrophic receptor tyrosine kinase 2)
- CXCL8 (C-X-C motif chemokine ligand 8)
- GSN (gelsolin)
- FGA (fibrinogen alpha chain)
- PLPP2 (phospholipid phosphatase 2)
- CAP2 (cyclase associated actin cytoskeleton regulatory protein 2)
- ATF3 (activating transcription factor 3)
- ST3GAL6 (ST3 beta-galactoside alpha-2,3-sialyltransferase 6)
- CALR (calreticulin)
- LMO7 (LIM domain 7)
- KCNK1 (potassium two pore domain channel subfamily K member 1)
- EFNB1 (ephrin B1)
- UNC5B (unc-5 netrin receptor B)
- PBX1 (PBX homeobox 1)
- GPX3 (glutathione peroxidase 3)
- CHRNA5 (cholinergic receptor nicotinic alpha 5 subunit)
- VCAM1 (vascular cell adhesion molecule 1)
- IHH (Indian hedgehog signaling molecule)
- NPR3 (natriuretic peptide receptor 3)
- CD44 (CD44 molecule (IN blood group))
- GNB1 (G protein subunit beta 1)
- GUCY1B1 (guanylate cyclase 1 soluble subunit beta 1)
- OBSCN (obscurin, cytoskeletal calmodulin and titin-interacting RhoGEF)
- EGR1 (early growth response 1)
- GEM (GTP binding protein overexpressed in skeletal muscle)
- BMAL1 (basic helix-loop-helix ARNT like 1)
- FMO3 (flavin containing dimethylaniline monoxygenase 3)
- MPO (myeloperoxidase)
- MAPK10 (mitogen-activated protein kinase 10)
- MYBL2 (MYB proto-oncogene like 2)
- IGFBP3 (insulin like growth factor binding protein 3)
- DDIT3 (DNA damage inducible transcript 3)
- CSF1R (colony stimulating factor 1 receptor)
- ANGEL2 (angel homolog 2)
- PRKCA (protein kinase C alpha)
- IL6 (interleukin 6)
- WNT5A (Wnt family member 5A)
- HELLS (helicase, lymphoid specific)
- RPSA (ribosomal protein SA)
- PPP3CA (protein phosphatase 3 catalytic subunit alpha)
- RND3 (Rho family GTPase 3)
- CCL2 (C-C motif chemokine ligand 2)
- CCN2 (cellular communication network factor 2)
- SLC35A3 (solute carrier family 35 member A3)
- PON1 (paraoxonase 1)
- FGF2 (fibroblast growth factor 2)
- KIF2C (kinesin family member 2C)
- TFRC (transferrin receptor)
- TIPARP (TCDD inducible poly(ADP-ribose) polymerase)
- ASS1 (argininosuccinate synthase 1)
- TESK1 (testis associated actin remodelling kinase 1)
- COL4A4 (collagen type IV alpha 4 chain)
- C1S (complement C1s)
- MME (membrane metalloendopeptidase)
- GJB2 (gap junction protein beta 2)
- PKNOX2 (PBX/knotted 1 homeobox 2)
- ACAA2 (acetyl-CoA acyltransferase 2)
- HDGFL3 (HDGF like 3)
- IL33R (interleukin 33 receptor)
